SOX18 (Homo sapiens): relations recorded in MSigDB transcription factor motif sets

SOX18 has its expression controlled by HNF1A; POU2F1.